Organism: Canis lupus familiaris
Source: Gene Ontology annotations
Aspect: biological process
Evidence codes: IEA electronic annotation

Genes annotated directly (1):
- EGR1 (early growth response 1): involved in, IEA

Further genes annotated to more specific terms (65):
- A0A8I3P8I3
- ANGPT1 (angiopoietin 1)
- ARNT (aryl hydrocarbon receptor nuclear translocator)
- AXIN1 (axin 1)
- BCL10 (BCL10 immune signaling adaptor)
- BIRC2 (baculoviral IAP repeat containing 2)
- BIRC3 (baculoviral IAP repeat containing 3)
- BIRC7 (baculoviral IAP repeat containing 7)
- CAV1 (caveolin 1)
- CDK5RAP3 (CDK5 regulatory subunit associated protein 3)
- COMMD1 (copper metabolism domain containing 1)
- CRY1 (cryptochrome circadian regulator 1)
- DCUN1D1 (defective in cullin neddylation 1 domain containing 1)
- DCUN1D3 (defective in cullin neddylation 1 domain containing 3)
- DCUN1D4 (defective in cullin neddylation 1 domain containing 4)
- DCUN1D5 (defective in cullin neddylation 1 domain containing 5)
- FAM107A (family with sequence similarity 107 member A)
- FANCI (FA complementation group I)
- FANCM (FA complementation group M)
- FBXO33 (F-box protein 33)
- FBXO4 (F-box protein 4)
- FBXW7 (F-box and WD repeat domain containing 7)
- GABARAP (GABA type A receptor-associated protein)
- GNL3 (G protein nucleolar 3)
- GSK3A (glycogen synthase kinase 3 alpha)
- GSK3B (glycogen synthase kinase 3 beta)
- HDAC3 (histone deacetylase 3)
- HSPA5 (heat shock protein family A (Hsp70) member 5)
- HUWE1 (HECT, UBA and WWE domain containing E3 ubiquitin protein ligase 1)
- INAVA (innate immunity activator)
- KCTD10 (potassium channel tetramerization domain containing 10)
- LOC119868036 (ubiquitin-conjugating enzyme E2 variant 2)
- LOC119877539 (ubiquitin-conjugating enzyme E2 N)
- LRRK2 (leucine rich repeat kinase 2)
- MARCHF7 (membrane associated ring-CH-type finger 7)
- MTA1 (metastasis associated 1)
- MYCBP2 (MYC binding protein 2)
- NDFIP1 (Nedd4 family interacting protein 1)
- NDFIP2 (Nedd4 family interacting protein 2)
- NOD2 (nucleotide binding oligomerization domain containing 2)
- NOP53 (NOP53 ribosome biogenesis factor)
- PAXIP1 (PAX interacting protein 1)
- PEF1 (penta-EF-hand domain containing 1)
- PHF23 (PHD finger protein 23)
- PRICKLE1 (prickle planar cell polarity protein 1)
- PRKN (parkin RBR E3 ubiquitin protein ligase)
- PSMD10 (proteasome 26S subunit, non-ATPase 10)
- PTPN22 (protein tyrosine phosphatase non-receptor type 22)
- RWDD3 (RWD domain containing 3)
- SENP2 (SUMO specific peptidase 2)
- SPHK1 (sphingosine kinase 1)
- SPRTN (SprT-like N-terminal domain)
- SPSB4 (splA/ryanodine receptor domain and SOCS box containing 4)
- STUB1 (STIP1 homology and U-box containing protein 1)
- TANK (TRAF family member associated NFKB activator)
- TBC1D7 (TBC1 domain family member 7)
- TRIB3 (tribbles pseudokinase 3)
- UBA2 (ubiquitin like modifier activating enzyme 2)
- UBB (ubiquitin B)
- UBE2D1 (ubiquitin conjugating enzyme E2 D1)
- UBE2V1 (ubiquitin conjugating enzyme E2 V1)
- UBE3A (ubiquitin protein ligase E3A)
- VCP (valosin containing protein)
- WFS1 (wolframin ER transmembrane glycoprotein)
- XIAP (X-linked inhibitor of apoptosis)

GO term: positive regulation of post-translational protein modification
Any process that activates or increases the frequency, rate or extent of post-translational protein modification.
Identifier: GO:1901875
Synonyms: activation of post-translational amino acid modification; activation of post-translational modification; activation of posttranslational amino acid modification; activation of posttranslational modification; activation of posttranslational protein modification; activation of PTM
Parent terms: is a positive regulation of protein modification process; is a regulation of post-translational protein modification
Regulates: positively regulates post-translational protein modification
Child terms with annotated genes: positive regulation of protein modification by small protein conjugation or removal (65)
